# organelle localization by membrane tethering

Organism: Mus musculus
Source: Gene Ontology annotations
Aspect: biological process
Evidence codes: IDA direct assay; IEA electronic annotation; ISO sequence orthology

The process by which an organelle membrane interacts with another membrane via molecular tethers that physically bridge the two membranes and attach them to each other.

Genes annotated directly (5):
- Atp2a2 (ATPase, Ca++ transporting, cardiac muscle, slow twitch 2): involved in, ISO
- Calm1 (calmodulin 1): involved in, ISO
- Pdzd8 (PDZ domain containing 8): involved in, IDA PMID:32917905; IEA; ISO
- Vmp1 (vacuole membrane protein 1): involved in, ISO
- Zfyve27 (zinc finger, FYVE domain containing 27): involved in, IDA PMID:32917905; ISO; IEA

Further genes annotated to more specific terms (5):
Stx17 Snap29 Calm2 Calm3 Atg14

Identifier: GO:0140056
Parent terms: is a membrane docking; is a organelle localization
Child terms with annotated genes: autophagosome membrane docking (8)
